# CILANSETRON

Organism: Homo sapiens
Source: Probes & Drugs

Targets (13):
- HTR3A (5-hydroxytryptamine receptor 3A): antagonist; biochemical pActivity 7.48; drug target
- HTR3B (5-hydroxytryptamine receptor 3B): antagonist; biochemical pActivity 7.48; drug target
- HTR2C (5-hydroxytryptamine receptor 2C): biochemical pActivity 5.31
- HTR4 (5-hydroxytryptamine receptor 4): biochemical pActivity 6.02
- CACNA1S (calcium voltage-gated channel subunit alpha1 S): biochemical pActivity 5.27
- SIGMAR1 (sigma receptor chaperone 1): biochemical pActivity 6.47
- CHRM1 (cholinergic receptor muscarinic 1): biochemical pActivity 6.04
- OPRM1 (opioid receptor mu 1): biochemical pActivity 5.07
- HTR2A (5-hydroxytryptamine receptor 2A): biochemical pActivity 5.11
- HRH1 (histamine receptor H1): biochemical pActivity 5.19
- CACNA1D (calcium voltage-gated channel subunit alpha1 D): biochemical pActivity 5.27
- CACNA1C (calcium voltage-gated channel subunit alpha1 C): biochemical pActivity 5.27
- HTR2B (5-hydroxytryptamine receptor 2B): biochemical pActivity 5.11
